Organism: Homo sapiens
Source: miEAA, NPInter mature

microRNAs (1):
hsa-miR-106a-3p

microRNA set: RP11-112L7.1
